Organism: Mus musculus
Source: Enrichr library MGI Mammalian Phenotype Level 4 2024
Set type: genes associated with a phenotype
Resource: http://www.informatics.jax.org/

Genes (1900):
Aars2, Aasdhppt, Aatf, Abat, Abca1, Abca12, Abca3, Dcc, Abce1, Acan, Acbd3, Ace, Ackr3, Aco2, Actb, Actc1, Actl6a, Actr5, Actr6, Actr8, Acvr1, Acvr1b, Acvr2b, Adamts3, Adamts6,
Adamts9, Adar, Adgrg6, Adk, Adm, Adsl, Adss2, Aebp1, Afdn, Aff4, Afg2a, Afg2b, Agxt2, Ahctf1, Ahcy, Alad, Alas1, Aldh18a1, Aldh1a3, Aldoa, Alg1, Alg10, Alg11, Alg14, Alg2,
Alg3, Alg6, Alg8, Alg9, Alkbh1, Aloxe3, Ambra1, Amt, Anapc1, Anapc13, Anapc15, Anapc4, Anapc5, Ank1, Ank3, Ankfy1, Ankmy2, Ankrd11, Anks3, Anks6, Anln, Ap1g1, Ap2b1, Hap1, Aph1a,
Arf4, Arfgef1, Arglu1, Arhgap29, Arhgef18, Arhgef7, Arid1b, Arid2, Arid3a, Arih1, Arih2, Arl15, Armc2, Arnt, Arpc1a, Arpc2, Arpc3, Asb2, Ascc2, Ascc3, Asf1a, Ash1l, Ash2l, Atad3a, Atad5,
Atcay, Ate1, Atf4, Atg13, Atg14, Atg16l1, Atg3, Atl2, Atp11a, Atp1a1, Atp1a3, Atp1b1, Atp1b3, Atp2a1, Atp2a2, Atp2b1, Atp5f1b, Atp5f1d, Atp5f1e, Atp5mg, Atp5pb, Atp5po, Atp6v0a1, Atp6v0a4, Atp6v0b,
Atp6v0d1, Atp6v1a, Atp6v1b2, Atp6v1c1, Atp6v1d, Atp6v1e1, Atp6v1f, Atp6v1h, Atp7a, Atp8a2, Atrip, Atrnl1, Atxn10, Aurka, Aurkaip1, Auts2, Avp, Axin2, B2m, B3galnt2, B3galt6, B4galt5, B4gat1, B9d1, Bag3,
Banp, Bbs1, Bbs10, Bccip, Bckdha, Bckdhb, Bcl11b, Bcl7a, Bcl9, Bclaf1, Bcs1l, Bdp1, Becn1, Bend3, Bicc1, Birc6, Bloc1s2, Bltp1, Bltp2, Bmi1, Bmp1, Bmp10, Bmp4, Bmp7, Borcs5,
Borcs6, Bptf, Brap, Brd2, Brd4, Brd8, Brd9, Btf3, Bub1, Bud23, Bysl, C17ORF49, C1d, C1galt1, C20ORF144, C2cd3, Cabin1, Cacna1a, Cacna1c, Cacna1s, Cad, Cald1, Calu, Camsap1, Cand1,
Carm1, Cars2, Casc3, Casq2, Casr, Casz1, Cbx1, Cbx2, Cbx4, Ccbe1, Ccdc186, Ccdc39, Ccdc59, Ccdc93, Ccnb1, Ccno, Ccnq, Cct3, Cct5, Cct8, Cdan1, Cdc16, Cdc20, Cdc23, Cdc25a,
Cdc26, Cdc37, Cdc40, Cdc42, Cdc45, Cdc50a, Cdc5l, Cdc7, Cdca5, Cdh1, Cdin1, Cdip1, Cdk12, Cdk13, Cdk20, Cdk5rap3, Cdk8, Cdk9, Cdkn1c, Cds2, Cdsn, Cecr2, Celf1, Celf4, Cenpe,
Cenph, Cenpl, Cenpo, Cenpt, Cep104, Cep135, Cep164, Cep43, Cep55, Cep57l1, Cep83, Cep97, Cfdp1, Cfl1, Cflar, Cftr, Cgn, Chaf1b, Champ1, Chaserr, Chd1, Chd4, Chd8, Cherp, Chka,
Chmp3, Chmp6, Chmp7, Chordc1, Chp1, Chrna1, Chrnb1, Chrnd, Chst11, Chst14, Chtop, Chuk, Cinp, Cirsr, Ckap5, Clasp1, Clcc1, Clcf1, Cldn1, Clec16a, Clint1, Clps, Clptm1, Clpx, Clspn,
Cluh, Cmas, Cmip, Cmpk1, Cmtr1, Cmtr2, Cnbp, Cnn1, Cnnm2, Cnot10, Cnot4, Cnr1, Cntfr, Cntn1, Coa5, Coasy, Cog1, Cog2, Cog3, Cog7, Col11a1, Col1a2, Col27a1, Col4a2, Commd9,
Copb2, Cops8, Coq2, Coq3, Coq4, Coq5, Coq6, Coq7, Coq8b, Cox15, Cox16, Cox19, Cox4i1, Cox5b, Cox6b1, Cox7c, Cpeb4, Cpox, Cps1, Cpsf1, Crb1, Crb2, Crb3, Crim1, Cript,
Cripto, Crispld2, Crls1, Crybg1, Cs, Csf2rb, Csk, Csnk1d, Cst6, Cstf1, Cstf3, Ctbp1, Ctbp2, Ctc1, Ctdp1, Ctnnb1, Ctnnbl1, Ctps1, Ctr9, Ctu1, Ctu2, Cubn, Cul2, Cul5, Cwc22,
Cxadr, Cxcl12, Cxcr4, Cyb5b, Cyb5r3, Cyc1, Cyfip2, Cyp11a1, CYP21A1P, CYP2C18, CYP4F22, Daam1, Dach1, Dapk3, Dars2, Daxx, Dbf4, Dbn1, Dbr1, Dcaf7, Dcp2, Dcps, Dctn1, Dctn2, Dctn4,
Dctn5, Dctn6, Ddah2, Ddc, Ddi2, Ddost, Ddrgk1, Ddx1, Ddx21, Ddx39a, Ddx3x, Ddx41, Ddx46, Ddx47, Ddx51, Ddx54, Ddx55, Ddx59, Ddx6, Degs1, Dennd1a, Denr, Depdc5, Derl2, Dgkd,
Dhcr7, Dhdds, Dhfr, Dhodh, Dhps, Dhrs3, Dhx15, Dhx16, Dhx29, Dhx30, Diaph3, Dicer1, Dis3, Dis3l2, Dlat, Dlg5, Dap3, Dll4, Dlst, Dlx3, Dmap1, Dmxl2, Dnaaf2, Dnaaf5, Dnah5,
Dnajc13, Dnajc17, Dnajc2, Dnajc8, Dnajc9, Dnal1, Dnm1, Dnm1l, Dnmt1, Dnmt3b, Dnttip1, Dok7, Dolk, Dot1l, Dpagt1, Dpf2, Dph2, Dpm1, Dpm2, Dpm3, Dpp9, Dppa2, Dpy30, Drd1, Drd5,
Drgx, Dsc3, Dse, Dsp, Dtx4, Dusp12, Dync2h1, Dync2i1, Dynll1, Dynlrb1, Dyrk1b, Dzip1l, E2f3, Eaf1, Ecd, Ect2, Edar, Edc4, Edn2, Ednra, Ednrb, Eef1d, Efl1, Eftud2, Egfr,
Egln1, Ehbp1, Ehbp1l1, Ehmt1, Ehmt2, Eif1ad, Eif2b3, Eif2s1, Eif2s2, Eif3e, Eif3f, Eif3h, Eif3k, Eif3m, Eif4e, Eif4g1, Eif4g2, Eif4h, Eipr1, Elac2, Elavl1, Elavl2, Eloa, Elof1, Elp1,
Elp4, Emc3, Emc4, Emc6, Emc8, Emg1, Eng, Enpp2, Eny2, Eomes, Ep400, Epas1, Epor, Eprs1, Eral1, Erbb2, Erc1, Ercc3, Ercc4, Ercc5, Erg, Esrp1, Erf, Etfa, Etfb,
Etfdh, Etv6, Ewsr1, Exoc1, Exoc2, Exoc3l2, Exoc4, Exoc8, Exosc1, Exosc2, Exosc3, Exosc7, Exosc8, Extl3, Eya4, Ezr, F10, Trf, Fadd, Fah, Fancd2, Fars2, Farsa, Fastkd5, Fbxo11,
Fbxo42, Fbxo5, Fbxw20, Fbxw9, Fcho2, Fdft1, Fdx1, Fermt3, Fgd5, Fgf10, Fgf15, Fgf3, Fgf4, Fgf8, Fgf9, Fgfr1, Fgfr1op2, Fhod3, Fignl1, Firrm, Fis1, Fitm2, Fkbpl, Flii, Flnb,
Flnc, Flvcr2, Flywch1, Fndc3b, Fnta, Folr1, Foxb2, Foxj3, Foxn3, Foxo1, Foxp1, Frmd4a, Frs2, Fscn1, Fst, Fth1, Fubp1, Furin, Fus, Fuz, Fxn, Rufy3, Fyn, Fzd2, Fzd5,
Fzr1, G3bp2, Gabarapl2, Gabpa, Gabrg2, Gapdh, Gapvd1, Gars1, Gart, Gata2, Gatad2b, Gatb, Gba1, Gbf1, Gbx2, Gcg, Gch1, Gcn1, Gcsh, Gdf11, Gdf6, Gdi2, Gemin5, Gemin6, Get1,
Get4, Gfi1b, Gfm2, Gfpt1, Ggps1, Gigyf1, Gins2, Gins3, Gins4, Gja1, Gjb3, Gjc1, Gldc, Gle1, Gli2, Glmn, Glra1, Glrb, Glrx3, Gls, Gmeb2, Gmps, Gna13, Gnao1, Gnb1,
Gnb1l, Gne, Gnl2, Gnpda1, Golga7, Gosr2, Got1, Got2, Gpaa1, Gpatch1, Gpcpd1, Gpi1, Gpn1, Gps1, Gpx3, Gpx4, Grb10, Grb2, Greb1l, Grhl2, Grhl3, Gria2, Gsk3b, Gtf2a1, Gtf2b,
Gtf2e2, Gtf2h2, Gtf2h3, Gtf3c1, Guk1, Gyg1, Gys1, H13, H2az1, Hacd1, Hapln1, Hars2, Haus4, Havcr1, Ppox, Hdac1, Hdac2, Hdac3, Hdgfl1, Hdlbp, Hells, Hesx1, Hgs, Hibch, Hikeshi,
Hkdc1, Hlcs, Hmbs, Hmg20a, Hmgcs1, Hmox1, Hnf4a, Hnrnpc, Hnrnph1, Cpd, Hoxa2, Hpgd, Hspa5, Hspd1, Htt, Hyls1, Iars2, Idh3a, Idi1, Ier3ip1, Ifi204, Ifng, Ift172, Ift25, Ift43,
Ift54, Ift56, Ift88, Igf2bp1, Ighmbp2, Ik, Ikbkg, Ikzf2, Il6st, Ilk, Ino80, Ino80b, Inpp5a, Inpp5e, Inpp5k, Rif1, Ints10, Ints12, Ints7, Ints8, Invs, Ipo11, Ipo13, Ipo4, Ipo9,
Ippk, Irf5, Irs1, Irx1, Isca1, Isl1, Ist1, Isy1, Itga3, Itgb1, Itgb8, Ivd, Iws1, Jag2, Jmjd6, Jtb, Jun, Junb, Jup, Kansl3, Kars1, Kat5, Kat8, Katnal1, Katnb1,
Kcna10, Kcna2, Kcnj10, Kcnj13, Kctd15, Kctd5, Kdg4, Kdm1a, Kdm5c, Kdm8, Kif18b, Kif1b, Kif20a, Kif21a, Kif26b, Kif2a, Kif2c, Kif3b, Kif3c, Kif5a, Kif5b, Kifap3, Kifbp, Kin, Kirrel1,
Klf7, Klhdc2, Klhl14, Knl1, Kri1, Krit1, Krt14, Krt5, Krt8, Kti12, L3mbtl2, L3mbtl3, Lama1, Lama5, Lamb1, Lamtor1, Lamtor3, Lamtor4, Lamtor5, Laptm4b, Larp1, Lars1, Lcmt1, Lcp2, Ldb3,
Ldha, Lef1, Lefty1, Lemd2, Lemd3, Leo1, Lgi4, Lgr5, Lhx5, Lhx6, Lias, Lifr, Lin9, Lipm, Lipt1, Tbx1, Llgl2, Lmbrd1, Lmna, Lonp1, Lox, Lpar1, Lrp1, Lrp1b, Lrrc8a,
Lsm8, Lss, Ltv1, Luc7l3, Lum, Ly6e, Lztr1, Mab21l2, Maf, Bap1, Mak16, Map2k1, Map2k7, Map3k12, Map3k7, Map7d1, Mapk1, Mapkap1, Mars1, Mars2, Mat2a, Mau2, Mbd5, Mbd6, Mbip,
Mbtps1, Mccc1, Mccc2, Mcl1, Mcm4, Mcrs1, Mcu, Mdh1, Mdh2, Mecom, Med1, Med10, Med11, Med16, Med17, Med20, Med22, Med23, Med25, Med27, Med28, Med30, Meis1, Memo1, Mepce,
Mettl14, Mettl16, Mettl3, Mfn1, Mfn2, Midn, Mir143, MIR320A, Mllt10, Mllt3, Mmab, Atr, Mmachc, Mob2, Mob4, Mocs2, Mgat1, Mogs, MORC2, Morc3, Mphosph10, Mphosph8, Mprip, Mrap, Mrm3, Mrpl12,
Mrpl18, Mrpl22, Mrpl23, Mrpl3, Mrpl33, Mrpl39, Mrpl41, Mrpl44, Mrpl47, Mrpl51, Mrpl58, Mrps12, Mrps18c, Mrps21, Mrps22, Mrps25, Mrps5, Msto1, Msx1, Mtap, Mtch2, Mtf1, Mthfd1, Mthfd2, Mtor,
Mtpap, Mtrr, Mtx2, Mvk, Mybbp1a, Mybl2, Mycbp2, Myef2, Myh10, Myh8, Myh9, Myl2, Myo18a, Myo18b, Myo1h, Myrf, Naa25, Naa35, Naa38, Naa50, Nabp2, Nadk, Nadk2, Nae1, Nalcn,
Nalf1, Nampt, Nans, Nars1, Nars2, Nbas, Nbea, Ncald, Ncapd3, Ncbp2, Ncoa5, Ncor2, Ndel1, Ndrg3, Ndufa10, Ndufa11, Ndufa6, Ndufa8, Ndufa9, Ndufb5, Ndufb8, Ndufb9, Ndufs1, Ndufs2, Ndufs5,
Ndufs6, Ndufs7, Ndufs8, Ndufv1, Ndufv2, Neb, Nedd1, Nedd4, Nek7, Nelfa, Nelfcd, Nelfe, Nell1, Nemf, Nf1, Nfatc1, Nfatc3, Ngdn, Ngrn, Nhlrc2, Nhp2, Nlk, Nme6, Nmnat2, Noc4l,
Nodal, Nog, Myc, Nol8, Nol9, Nop10, Nosip, Notch1, Npas3, Npat, Nploc4, Nr2f1, Nr6a1, Nras, Nrbp1, Nrg1, Nrp1, Nsa2, Nsf, Nsmce1, Nsmce2, Nsrp1, Ntrk1, Nubp2, Nucleolin,
Nudcd2, Nudt21, Nufip1, Nup133, Nup153, Nup35, Nup54, Nup62, Nup85, Nup98, Nutf2, Nxn, Oas1b, Oca2, Odc1, Ogdh, Olig2, Opa1, Orai1, Orc1, Orc2, Orc3, Orc6, Osbp, Osbpl11,
Osgep, Otp, Otub1, Otulin, Pacs1, Paf1, Paics, Pak1ip1, Pak2, Palb2, Pam, Pam16, Pank2, Papola, Papss1, Papss2, Pard3, Parg, Parva, Patl1, Patz1, Pax4, Pax5, Pax6, Pax7,
Pbrm1, Pbx3, pc, Pccb, Pcgf1, Pcgf2, Pcgf3, Pcnp, Pcnt, Pcsk5, Pdcd2, Pdcd7, Pde12, Pde2a, Pde4dip, Pdgfrb, Pdhb, Pdhx, Pdia3, Pdia6, Pdss1, Pdss2, Pdx1, Pdxk, Pes1,
Pex14, Pex19, Pex26, Pex6, Pfas, Pfdn1, Pfdn5, Pfkl, Pfn1, Pgap1, Pgap2, Pigf, Pgls, Pgm1, Pgm3, Pgs1, Phactr4, Phb1, Phf10, Phf14, Phf6, Phgdh, Phip, Pi4ka, Pibf1,
Piezo1, Piezo2, Pigc, Pigh, Pigk, Pigl, Pigm, Pign, Pigo, Pigq, Pigt, Pigu, Pigx, Pik3c2a, Pik3cb, Pip5k1c, Pitrm1, Pitx1, Pitx2, Pkdcc, Pkm, Pkmyt1, Pkn2, Plec, Plk1,
Plk2, Plod2, Plod3, Plpp3, Plpp7, Plvap, Pmm2, Pmpca, Pmpcb, Pnkp, Pnn, Poc1a, Podxl, Poglut1, Pogz, Pola2, Polb, Pold2, Pold3, Pole2, Pole3, Polg2, Polr1a, Polr1b, Polr1c,
Polr1d, Polr1g, Polr2b, Polr2g, Polr2h, Polr2j, Polr2l, Polr3a, Polr3b, Polr3d, Polr3f, Polr3g, Pom121, Pomgnt1, Pomk, Pomt1, Pop4, Pop5, Pou1f1, Ppa2, Pparg, Ppat, Ppfia1, Ppie, Ppil1,
Ppm1f, Ppme1, Ppp1cb, Ppp1r21, Ppp1r35, Ppp2r2a, Ppp2r3c, Ppp4r2, Ppp6c, Prc1, Prdm1, Prdm10, Prdm12, Preb, Prep, Prim1, Prkcsh, Pkd1, Prmt1, Prpf18, Prpf3, Prpf31, Prpf38b, Prpf40a, Prpf4b,
Prpf6, Prpf8, Prps1, Prrc2b, Prrc2c, Prss21, Prss8, Prtg, Prune1, Psat1, Psen1, Psenen, Psip1, Pskh1, Psmc2, Psmc6, Psmd13, Psmd2, Psmd6, Psmf1, Psmg1, Psph, Ptbp2, Ptcd3, Pth1r,
Pthlh, Ptk7, Ptma, Ptov1, Ptpmt1, Ptpn12, Ptpn23, Ptprs, Pts, Puf60, Pus7, Pwp1, Pygo2, Pyroxd1, Qars1, Qrsl1, Rab10, Rab11a, Rab1a, Rab21, Rab23, Rab2a, Rab34, Rab35, Rab5c,
Rac1, Rad1, Rad51c, Rad54l2, Rad9a, Raf1, Rala, Ralgapa1, Ralgapb, Ramac, Ranbp1, Ranbp2, Rapgef1, Rapgef2, Rapsn, Rasa1, Rasa3, Rassf8, Rb1cc1, Rbbp4, Rbfox1, Rbm22, Rbm25, Rbm33, Rbm45,
Rbm48, Rbms1, Rbpj, Rbpms, Rbsn, Rcc1, Rcn3, Recql4, Rer1, Rest, Rev3l, Rexo1, Rexo2, Rfk, Rfx6, Rgp1, Rhbdl1, Rhot1, Ric8a, Ric8b, Rint1, Riok1, Rmp64, Rnaseh2a, Rnaseh2c,
Rnasek, Rnf20, Rnf220, Rnf4, Rnf40, Rnmt, Rnpc3, Robo1, Robo2, Robo3, Robo4, Ror2, Ror1, Rpa1, Rpain, Rpe, Rpgrip1l, Rpia, Rpl12, Rpl7l1, Rpn2, Rprd2, Rps19bp1, Rps2, Rps20, Rps27,
Rps27l, Rptor, Rrm1, Rrm2, Rrp1, Rrs1, Rsbn1, Rsf1, RSPH3, Rsrc2, Rsu1, Rtf1, Rtn4ip1, Rtraf, Rttn, Rundc1, Runx1t1, Runx3, Ruvbl2, Rwdd3, Rxylt1, Ryk, Ryr1, Ryr2, S100a14,
S100a6, SAA3P, Sacm1l, Sacs, Sae1, Sall3, Sap18, Sar1b, Sarnp, Sars1, Sart1, Sart3, Sass6, Satb1, Satb2, Sbno1, Scamp5, Scfd1, Scn3a, Scn4a, Scnn1a, Scnn1b, Scoc, Scrib, Scx,
Sdha, Sdhaf2, Sdhb, Sdhc, Sdr9c7, Sec13, Sec24b, Sec24c, Sec24d, Sec61g, Sec63, Secisbp2, Sel1l, Sema3d, Senp1, Sepsecs, Septin11, Septin2, Serf2, SERPINA1, Serpinc1, Setd5, Setdb1, Sf3b3, Sfmbt2,
Sfr1, Sfswap, Sgpl1, Sh3pxd2a, Shc1, Shh, Shmt2, Shox2, Shroom3, Sinhcaf, Six1, Ska2, Ski, Skic2, Skic8, Skor1, Slain2, Slbp, Slc12a5, Slc13a4, Slc17a6, Rfc1, Slc22a17, Slc22a5, Slc25a1, Slc25a11,
Slc25a12, Slc25a15, Slc25a20, Slc25a3, Slc25a39, Slc26a2, Slc27a4, Slc2a2, Slc30a2, Slc30a9, Slc35a1, Slc35a3, Slc35b4, Slc35d1, Slc36a1, Slc38a1, Slc38a3, Slc39a10, Slc39a4, Slc39a7, Slc39a8, Slc40a1, SLC52A1, Rft1, Slc5a7,
Slc6a11, Slc6a5, Slc6a9, Slc7a5, Slc7a6os, Slc7a7, Slit2, Slk, Slmap, Slu7, Smad3, Smad7, Smarca5, Smarcb1, Smarcc2, Smarcd3, Smarce1, Smc3, Smc5, Smc6, Smchd1, Smdt1, Smg1, Smg6, Smo,
Snap23, Snapc1, Snapc2, Snapin, Snrnp200, Snrnp40, Snrnp70, Snrpb2, Snx13, Snx14, Snx3, Acat2, Socs1, Sox18, Sox2, Sox4, Sox9, Spc25, Spi1, Spin1, Spink5, Spint1, Spint2, Spns1, Spop,
Sppl3, Spr, Spring1, Spta1, Sptan1, Sptb, Sptlc1, Sptlc2, Sptssa, Sqle, Srbd1, Srd5a3, Srfbp1, Srp9, Srprb, Srsf11, Srsf7, Ss18, Ssbp1, Ssr1, Ssr2, Ssu72, St14, Stag1, Stat3,
Stim1, Strada, Strn3, Stx18, Stx3, Stx4a, Stx5a, Stxbp1, Stxbp2, Suclg1, Sufu, Sugt1, Supt3, Supt4a, Supt5, Supv3l1, Surf4, Suz12, Svep1, Syk, Syncrip, Synj1, Synpo2, Synrg, Szt2,
Tada1, Taf11, Taf12, Taf13, Taf1c, Taf1d, Taf2, Taf5, Taf6, Taf8, Tango6, Taok1, Tarbp2, Tardbp, Tars2, Tasor, Tatdn2, Tax1bp3, Tbc1d32, Tbcb, Tbcc, Tbce, Tbr1, Tbx20, Tbx4,
Tcerg1, Tcf21, Tcf7l2, Tctn1, Tctn3, Tead1, Tecr, Tedc1, Tek, Telo2, Tent5c, Tet1, Tfap2b, Tfeb, Tfrc, Tgds, Tgfb3, Tgfbr1, Tgfbr2, Tgfbr3, Tgif2, Th, Thap1, Thap12, Thbd,
Thoc1, Thoc7, THUMPD3-AS1, Ticrr, Timeless, Timm13, Timm22, Timm50, Tiprl, Tkt, Tlk2, Tm9sf2, Tm9sf3, Tmed10, Tmem100, Tmem131, Tmem132a, Tmem132e, Tmem147, Tmem161b, Tmem237, Tmem41b, Tmem63b, Tmem67, Tmem70,
Tmem98, Tmx2, Tnnc1, Tnni1, Tnni2, Tnni3, Toe1, Tomm20, Tomm22, Tomm40, Tomm70a, Tonsl, Top2a, Top2b, Top3a, Tor1a, Tor1aip1, Lcp1, Tox4, TP53BP2, Tpk1, Tppp3, Tpr, Tpx2, Traf2, Traf6,
Traf7, Trappc1, Trappc4, Trim33, Trim45, Trim71, Trio, Trit1, Trp53, Trpc3, Trpm7, Trps1, Trrap, Trub2, Tsc2, Tsen54, Tsg101, Tspan14, Tspyl1, Ttbk2, Ttk, Ttc4, Ttc7b, Ttl, Tuba1a, Tube1,
Tubgcp2, Tubgcp4, Tulp3, Tulp4, Txnl4a, U2af1, U2af2, U2surp, Uap1, Uba2, Ubap2l, Ubc, Ube2c, Ube2i, Ube2m, Ube2n, Ube3b, Ublcp1, Ubp1, Ubr2, Ubr4, Ubtf, Ubxn7, Uchl5, Ufsp2,
Ugcg, Ugp2, Unc45a, Unc45b, Unc5c, Uox, Uqcc3, Uqcr10, Uqcrb, Uqcrc1, Uqcrfs1, Uqcrq, Urb1, Urm1, Uros, Uso1, Usp10, Usp14, Usp22, Usp32, Utp20, Utp4, Utp6, Vangl2, Vars2,
Vcam1, Vcan, Vcp, Vezt, Vgll4, Virma, Vkorc1, Vps13d, Vps18, Vps25, Vps26c, Vps29, Vps33a, Vps33b, Vps35, Vps36, Vps37a, Vps37d, Vps4a, Vps72, Vrk1, Wac, Wapl, Wars1, Wars2,
Wasf2, WASHC2A, Washc3, Washc4, Wdfy3, Wdhd1, Wdr1, Wdr12, Wdr24, Wdr36, Wdr59, Wdr74, Wdr81, Wee1, Wipi2, Wiz, Wnt1, Wnt3, Wnt6, Wrap53, Wwc2, Xbp1, Xpo1, Xpo5, Xpot,
Xrcc3, Xylt1, Yap1, Yars1, Yipf5, Yju2, Ykt6, Ylpm1, Zbtb24, Zbtb34, Zc3h11a, Zc3h13, Zc3h4, Zc3h8, Zdhhc16, Zfat, Zfhx4, Zfp148, Zfp207, Zfp260, Zfp281, Zfp407, Zfp423, Zfp462, Zfp503,
Zfp532, Zfp536, Zfp622, Zfp628, Zfp638, Zfp654, Zfp750, Zfp830, Zfp91, Zkscan17, Zmat5, Zmiz2, Zmym2, Zmym4, Zmynd8, ZNF236, Znhit1, Znhit2, Zwilch, Zwint

Gene set: Preweaning Lethality, Complete Penetrance MP:0011100
